# negative regulation of peptidyl-threonine phosphorylation (GO:0010801)

Organism: Homo sapiens
Source: miEAA, GO Annotations indirect mature

microRNAs (556):
hsa-let-7a-2-3p, hsa-let-7c-3p, hsa-let-7f-5p, hsa-let-7g-3p, hsa-miR-1-3p, hsa-miR-100-5p, hsa-miR-101-3p, hsa-miR-103a-3p, hsa-miR-106a-3p, hsa-miR-106a-5p, hsa-miR-106b-5p, hsa-miR-1193, hsa-miR-1207-5p, hsa-miR-1208, hsa-miR-122-5p, hsa-miR-1227-3p, hsa-miR-122b-3p, hsa-miR-1237-5p, hsa-miR-124-3p, hsa-miR-1244, hsa-miR-1245a, hsa-miR-1245b-5p, hsa-miR-1246, hsa-miR-1249-5p, hsa-miR-1250-3p,
hsa-miR-1253, hsa-miR-126-3p, hsa-miR-126-5p, hsa-miR-1260b, hsa-miR-1261, hsa-miR-1266-5p, hsa-miR-1273h-5p, hsa-miR-1276, hsa-miR-1277-3p, hsa-miR-1277-5p, hsa-miR-1279, hsa-miR-129-5p, hsa-miR-1290, hsa-miR-1297, hsa-miR-1304-5p, hsa-miR-1305, hsa-miR-130a-3p, hsa-miR-130b-3p, hsa-miR-132-3p, hsa-miR-1324, hsa-miR-1343-3p, hsa-miR-138-1-3p, hsa-miR-140-5p, hsa-miR-142-3p, hsa-miR-142-5p,
hsa-miR-143-3p, hsa-miR-1468-3p, hsa-miR-148a-3p, hsa-miR-149-3p, hsa-miR-149-5p, hsa-miR-150-5p, hsa-miR-153-3p, hsa-miR-155-5p, hsa-miR-15a-5p, hsa-miR-15b-5p, hsa-miR-16-5p, hsa-miR-17-5p, hsa-miR-181a-5p, hsa-miR-181b-5p, hsa-miR-181c-5p, hsa-miR-181d-5p, hsa-miR-1827, hsa-miR-185-5p, hsa-miR-186-3p, hsa-miR-186-5p, hsa-miR-1909-3p, hsa-miR-190a-3p, hsa-miR-190a-5p, hsa-miR-190b-5p, hsa-miR-1911-5p,
hsa-miR-1914-3p, hsa-miR-1914-5p, hsa-miR-1915-3p, hsa-miR-1915-5p, hsa-miR-192-5p, hsa-miR-194-5p, hsa-miR-195-5p, hsa-miR-196a-5p, hsa-miR-196b-5p, hsa-miR-1972, hsa-miR-199a-3p, hsa-miR-199b-3p, hsa-miR-19a-3p, hsa-miR-19a-5p, hsa-miR-19b-1-5p, hsa-miR-19b-2-5p, hsa-miR-19b-3p, hsa-miR-200b-3p, hsa-miR-200c-3p, hsa-miR-206, hsa-miR-20a-5p, hsa-miR-20b-5p, hsa-miR-21-3p, hsa-miR-21-5p, hsa-miR-211-3p,
hsa-miR-2115-3p, hsa-miR-215-5p, hsa-miR-216a-5p, hsa-miR-217-5p, hsa-miR-218-5p, hsa-miR-22-3p, hsa-miR-221-3p, hsa-miR-222-5p, hsa-miR-23a-3p, hsa-miR-23b-3p, hsa-miR-24-1-5p, hsa-miR-24-2-5p, hsa-miR-25-3p, hsa-miR-25-5p, hsa-miR-26a-5p, hsa-miR-26b-5p, hsa-miR-27a-3p, hsa-miR-27b-3p, hsa-miR-2861, hsa-miR-29a-3p, hsa-miR-29b-3p, hsa-miR-29c-3p, hsa-miR-301a-3p, hsa-miR-301b-3p, hsa-miR-302a-3p,
hsa-miR-302b-3p, hsa-miR-302c-3p, hsa-miR-302c-5p, hsa-miR-302d-3p, hsa-miR-302e, hsa-miR-30b-3p, hsa-miR-30c-5p, hsa-miR-31-3p, hsa-miR-31-5p, hsa-miR-3116, hsa-miR-3117-5p, hsa-miR-3123, hsa-miR-3125, hsa-miR-3126-5p, hsa-miR-3127-5p, hsa-miR-3129-5p, hsa-miR-3136-5p, hsa-miR-3142, hsa-miR-3148, hsa-miR-3150b-3p, hsa-miR-3160-3p, hsa-miR-3163, hsa-miR-3167, hsa-miR-3175, hsa-miR-3184-5p,
hsa-miR-3185, hsa-miR-3189-5p, hsa-miR-3192-5p, hsa-miR-3194-3p, hsa-miR-32-5p, hsa-miR-3201, hsa-miR-320a-3p, hsa-miR-335-3p, hsa-miR-335-5p, hsa-miR-33a-3p, hsa-miR-340-5p, hsa-miR-34a-5p, hsa-miR-3529-3p, hsa-miR-3613-3p, hsa-miR-3616-3p, hsa-miR-3616-5p, hsa-miR-3617-5p, hsa-miR-3622b-5p, hsa-miR-363-3p, hsa-miR-3659, hsa-miR-3664-3p, hsa-miR-3665, hsa-miR-3666, hsa-miR-367-3p, hsa-miR-3680-3p,
hsa-miR-3686, hsa-miR-3689a-3p, hsa-miR-3689b-3p, hsa-miR-3689c, hsa-miR-369-3p, hsa-miR-372-3p, hsa-miR-373-3p, hsa-miR-374b-3p, hsa-miR-374c-5p, hsa-miR-375-3p, hsa-miR-376a-3p, hsa-miR-377-5p, hsa-miR-379-3p, hsa-miR-380-3p, hsa-miR-382-3p, hsa-miR-382-5p, hsa-miR-383-5p, hsa-miR-3916, hsa-miR-3918, hsa-miR-3925-5p, hsa-miR-3929, hsa-miR-3934-5p, hsa-miR-3973, hsa-miR-3978, hsa-miR-411-3p,
hsa-miR-423-5p, hsa-miR-424-5p, hsa-miR-425-5p, hsa-miR-4253, hsa-miR-4260, hsa-miR-4262, hsa-miR-4270, hsa-miR-4275, hsa-miR-4280, hsa-miR-429, hsa-miR-4295, hsa-miR-4304, hsa-miR-4306, hsa-miR-4311, hsa-miR-432-3p, hsa-miR-4428, hsa-miR-4433a-3p, hsa-miR-4438, hsa-miR-4439, hsa-miR-4441, hsa-miR-4453, hsa-miR-4465, hsa-miR-4467, hsa-miR-4478, hsa-miR-448,
hsa-miR-4487, hsa-miR-4488, hsa-miR-4495, hsa-miR-4503, hsa-miR-450b-5p, hsa-miR-4514, hsa-miR-4518, hsa-miR-451b, hsa-miR-4524a-5p, hsa-miR-4524b-5p, hsa-miR-4530, hsa-miR-4538, hsa-miR-454-3p, hsa-miR-455-3p, hsa-miR-4639-5p, hsa-miR-4644, hsa-miR-4649-3p, hsa-miR-4649-5p, hsa-miR-4650-5p, hsa-miR-4659a-3p, hsa-miR-4659b-3p, hsa-miR-4662a-3p, hsa-miR-4662a-5p, hsa-miR-4668-3p, hsa-miR-4668-5p,
hsa-miR-4671-3p, hsa-miR-4678, hsa-miR-4686, hsa-miR-4688, hsa-miR-4692, hsa-miR-4693-3p, hsa-miR-4695-5p, hsa-miR-4696, hsa-miR-4697-5p, hsa-miR-4699-3p, hsa-miR-4709-3p, hsa-miR-4711-5p, hsa-miR-4715-5p, hsa-miR-4716-3p, hsa-miR-4720-3p, hsa-miR-4722-5p, hsa-miR-4723-5p, hsa-miR-4728-5p, hsa-miR-4729, hsa-miR-4731-5p, hsa-miR-4733-3p, hsa-miR-4736, hsa-miR-4742-3p, hsa-miR-4755-3p, hsa-miR-4758-3p,
hsa-miR-4760-3p, hsa-miR-4763-3p, hsa-miR-4768-3p, hsa-miR-4770, hsa-miR-4773, hsa-miR-4775, hsa-miR-4777-5p, hsa-miR-4783-5p, hsa-miR-4784, hsa-miR-4791, hsa-miR-4795-5p, hsa-miR-4796-3p, hsa-miR-4802-3p, hsa-miR-4804-3p, hsa-miR-483-3p, hsa-miR-484, hsa-miR-485-5p, hsa-miR-486-3p, hsa-miR-487a-3p, hsa-miR-490-5p, hsa-miR-493-3p, hsa-miR-493-5p, hsa-miR-495-3p, hsa-miR-495-5p, hsa-miR-497-5p,
hsa-miR-498-5p, hsa-miR-5001-3p, hsa-miR-5004-3p, hsa-miR-5006-5p, hsa-miR-5011-5p, hsa-miR-502-5p, hsa-miR-503-5p, hsa-miR-507, hsa-miR-5089-5p, hsa-miR-510-5p, hsa-miR-511-3p, hsa-miR-512-3p, hsa-miR-512-5p, hsa-miR-5187-5p, hsa-miR-518d-5p, hsa-miR-518e-5p, hsa-miR-518f-5p, hsa-miR-5192, hsa-miR-5194, hsa-miR-5197-3p, hsa-miR-519a-5p, hsa-miR-519b-5p, hsa-miR-519c-5p, hsa-miR-519d-3p, hsa-miR-520a-3p,
hsa-miR-520b-3p, hsa-miR-520c-3p, hsa-miR-520c-5p, hsa-miR-520d-3p, hsa-miR-520e-3p, hsa-miR-520f-3p, hsa-miR-520g-3p, hsa-miR-520g-5p, hsa-miR-520h, hsa-miR-522-5p, hsa-miR-523-5p, hsa-miR-526a-5p, hsa-miR-526b-3p, hsa-miR-539-5p, hsa-miR-541-3p, hsa-miR-544a, hsa-miR-545-3p, hsa-miR-548a-3p, hsa-miR-548a-5p, hsa-miR-548ab, hsa-miR-548ad-5p, hsa-miR-548ae-5p, hsa-miR-548ag, hsa-miR-548ai, hsa-miR-548aj-5p,
hsa-miR-548ak, hsa-miR-548am-5p, hsa-miR-548an, hsa-miR-548ao-5p, hsa-miR-548ap-5p, hsa-miR-548aq-5p, hsa-miR-548ar-3p, hsa-miR-548ar-5p, hsa-miR-548as-5p, hsa-miR-548au-5p, hsa-miR-548aw, hsa-miR-548ax, hsa-miR-548ay-5p, hsa-miR-548az-3p, hsa-miR-548az-5p, hsa-miR-548b-5p, hsa-miR-548ba, hsa-miR-548bb-5p, hsa-miR-548c-3p, hsa-miR-548c-5p, hsa-miR-548d-5p, hsa-miR-548e-3p, hsa-miR-548e-5p, hsa-miR-548f-3p, hsa-miR-548f-5p,
hsa-miR-548g-5p, hsa-miR-548h-5p, hsa-miR-548i, hsa-miR-548j-5p, hsa-miR-548n, hsa-miR-548o-5p, hsa-miR-548t-5p, hsa-miR-548w, hsa-miR-548x-5p, hsa-miR-548y, hsa-miR-550b-2-5p, hsa-miR-557, hsa-miR-558, hsa-miR-5580-3p, hsa-miR-5582-3p, hsa-miR-5585-5p, hsa-miR-5589-3p, hsa-miR-5589-5p, hsa-miR-559, hsa-miR-5590-3p, hsa-miR-5590-5p, hsa-miR-564, hsa-miR-5682, hsa-miR-5688, hsa-miR-5690,
hsa-miR-5696, hsa-miR-5698, hsa-miR-5699-5p, hsa-miR-570-3p, hsa-miR-570-5p, hsa-miR-5700, hsa-miR-573, hsa-miR-579-3p, hsa-miR-583, hsa-miR-585-5p, hsa-miR-586, hsa-miR-589-3p, hsa-miR-590-3p, hsa-miR-590-5p, hsa-miR-595, hsa-miR-598-3p, hsa-miR-600, hsa-miR-602, hsa-miR-6073, hsa-miR-6077, hsa-miR-6078, hsa-miR-6079, hsa-miR-6086, hsa-miR-6088, hsa-miR-6124,
hsa-miR-613, hsa-miR-615-3p, hsa-miR-619-3p, hsa-miR-619-5p, hsa-miR-625-5p, hsa-miR-629-5p, hsa-miR-634, hsa-miR-641, hsa-miR-644a, hsa-miR-646, hsa-miR-647, hsa-miR-648, hsa-miR-6499-3p, hsa-miR-6504-3p, hsa-miR-6505-5p, hsa-miR-6506-5p, hsa-miR-6515-5p, hsa-miR-6516-5p, hsa-miR-653-5p, hsa-miR-654-5p, hsa-miR-655-3p, hsa-miR-658, hsa-miR-660-3p, hsa-miR-661, hsa-miR-663b,
hsa-miR-664a-3p, hsa-miR-664b-3p, hsa-miR-665, hsa-miR-6721-5p, hsa-miR-6722-3p, hsa-miR-6728-5p, hsa-miR-6729-5p, hsa-miR-6731-5p, hsa-miR-6734-5p, hsa-miR-6735-3p, hsa-miR-6738-5p, hsa-miR-6742-3p, hsa-miR-6743-5p, hsa-miR-6747-3p, hsa-miR-6754-5p, hsa-miR-6760-3p, hsa-miR-6764-5p, hsa-miR-6765-3p, hsa-miR-6765-5p, hsa-miR-6770-3p, hsa-miR-6776-3p, hsa-miR-6778-3p, hsa-miR-6779-5p, hsa-miR-6780a-5p, hsa-miR-6782-5p,
hsa-miR-6783-3p, hsa-miR-6785-5p, hsa-miR-6791-3p, hsa-miR-6792-5p, hsa-miR-6794-5p, hsa-miR-6795-5p, hsa-miR-6796-3p, hsa-miR-6797-5p, hsa-miR-6798-5p, hsa-miR-6799-5p, hsa-miR-6805-5p, hsa-miR-6808-5p, hsa-miR-6822-5p, hsa-miR-6825-5p, hsa-miR-6829-3p, hsa-miR-6834-3p, hsa-miR-6836-3p, hsa-miR-6838-5p, hsa-miR-6839-3p, hsa-miR-6840-3p, hsa-miR-6841-3p, hsa-miR-6842-3p, hsa-miR-6846-5p, hsa-miR-6848-5p, hsa-miR-6852-5p,
hsa-miR-6859-5p, hsa-miR-6862-5p, hsa-miR-6867-5p, hsa-miR-6870-5p, hsa-miR-6871-3p, hsa-miR-6873-5p, hsa-miR-6875-5p, hsa-miR-6882-3p, hsa-miR-6882-5p, hsa-miR-6883-5p, hsa-miR-6884-5p, hsa-miR-6887-5p, hsa-miR-6893-5p, hsa-miR-7-1-3p, hsa-miR-7-2-3p, hsa-miR-7-5p, hsa-miR-7106-5p, hsa-miR-7108-5p, hsa-miR-7109-5p, hsa-miR-7111-5p, hsa-miR-7112-3p, hsa-miR-7151-3p, hsa-miR-7158-5p, hsa-miR-7160-5p, hsa-miR-744-5p,
hsa-miR-765, hsa-miR-766-3p, hsa-miR-766-5p, hsa-miR-7845-5p, hsa-miR-7847-3p, hsa-miR-7850-5p, hsa-miR-7851-3p, hsa-miR-7856-5p, hsa-miR-7977, hsa-miR-802, hsa-miR-8055, hsa-miR-8062, hsa-miR-8063, hsa-miR-8068, hsa-miR-8079, hsa-miR-8084, hsa-miR-8085, hsa-miR-876-5p, hsa-miR-890, hsa-miR-891b, hsa-miR-92a-3p, hsa-miR-92b-3p, hsa-miR-93-3p, hsa-miR-93-5p, hsa-miR-936,
hsa-miR-939-3p, hsa-miR-940, hsa-miR-943, hsa-miR-9500, hsa-miR-96-5p, hsa-miR-98-5p
